Set: microarrays
Species: Homo sapiens
Database: Harmonizome dataset GeneRIF Biological Term Annotations
Set type: biological term
Association: gene-biological term associations from literature-supported statements describing functions of genes
Measurement: association by literature curation

Genes (44):
ABCB1 ABCC10 AKR1C3 ANPEP AXL BRAF CCNA2 CD24 CD44 CYP2C8 CYP2C9 CYP2J2 DDR1 DDR2 EFNA1 EGFR EPHA2 EPHX2 ERBB2 ESR1 ESR2 GAS6 HIF1A HOXD13 IL2
JAK3 KRAS LCN2 MDM2 MST1 PIAS1 PODXL RET SREBF1 STAT3 STAT5A STAT5B STK4 SULF1 SYK TNFAIP3 TOP2A TP53 TP63
